inositol phosphoceramide metabolic process
Aspergillus nidulans FGSC A4, Gene Ontology annotations

The chemical reactions and pathways involving inositol phosphoceramides, any lipid with a phosphodiester bridge between an inositol residue and the ceramide group.

Identifier: GO:0006673
Synonyms: inositol phosphorylceramide metabolic process; inositol phosphorylceramide metabolism; inositolphosphoceramide metabolism
Parent terms: is a phospholipid metabolic process; is a sphingolipid metabolic process
Child terms with annotated genes: mannosyl-inositol phosphorylceramide metabolic process (2); mannosyl diphosphorylinositol ceramide metabolic process (1)
Aspect: biological process
Evidence codes: IBA biological aspect of ancestor; IEA electronic annotation

Genes annotated directly (3):
- ANIA_06534 (mannosylinositol phosphorylceramide synthase catalytic subunit surA): involved in, IEA
- ANIA_07601 (inositol phosphorylceramide synthase regulatory subunit KEI1): involved in, IBA; IEA
- ANIA_11000 (glycosyltransferase family 32 protein): involved in, IEA

Further genes annotated to more specific terms (1):
ANIA_04991
